Organism: Homo sapiens
Source: GenCC gene-disease validity submissions

Genes (1):
- CYP26B1 (cytochrome P450 family 26 subfamily B member 1): moderate (autosomal recessive, Ambry Genetics); strong (autosomal recessive, Labcorp Genetics (formerly Invitae)) PMID:15030763 PMID:22019272; supportive (autosomal recessive, Orphanet) PMID:22019272; moderate (autosomal recessive, ClinGen) PMID:15030763 PMID:22019272

Disease: lethal occipital encephalocele-skeletal dysplasia syndrome
Identifier: MONDO:0013740
